Organism: Drosophila melanogaster
Source: Gene Ontology annotations
Aspect: biological process
Evidence codes: TAS traceable author statement

Genes annotated directly (4):
- srp (serpent): involved in, TAS PMID:11959838
- Ubx (Ultrabithorax): involved in, TAS PMID:10878576
- fkh (fork head): involved in, TAS PMID:11959838
- hkb (huckebein): involved in, TAS PMID:11959838

Further genes annotated to more specific terms (1):
- htl (heartless)

GO term: endoderm formation
The formation of the endoderm during gastrulation.
Identifier: GO:0001706
Parent terms: is a formation of primary germ layer; part of endoderm development
Child terms with annotated genes: endodermal cell differentiation (1)
